# Degradation of DVL

Organism: Homo sapiens
Source: miEAA, miRPathDB Reactome mature

microRNAs (15):
- hsa-miR-454-3p
- hsa-miR-651-3p
- hsa-miR-4295
- hsa-miR-92a-3p
- hsa-miR-488-3p
- hsa-miR-653-5p
- hsa-miR-615-3p
- hsa-miR-324-5p
- hsa-miR-130a-3p
- hsa-miR-301a-3p
- hsa-miR-99a-5p
- hsa-miR-301b-3p
- hsa-miR-3666
- hsa-miR-186-5p
- hsa-miR-331-3p
